# migratory neural crest cell

Organism: Danio rerio
Source: Alliance of Genome Resources curated wild-type expression
Aspect: zebrafish anatomy

Cell that is part of the migratory neural crest population. Migratory neural crest cells develop from premigratory neural crest cells and have undergone epithelial to mesenchymal transition and delamination.

Genes expressed here (9):
- cdh1 (cadherin 1, type 1, E-cadherin (epithelial)): (Segmentation:14-19 somites, immunohistochemistry) PMID:30721665
- zgc:91968 (zgc:91968): (Pharyngula:Prim-5, RNA in situ) PMID:29216270
- tyrp1a (tyrosinase-related protein 1a): (Pharyngula:Prim-5, RNA in situ) PMID:29216270
- foxd3 (forkhead box D3): (Segmentation:10-13 somites, RNA in situ) PMID:27448281
- sox10 (SRY-box transcription factor 10): (Pharyngula:Prim-15, RNA in situ) PMID:33439865
- dlx2a (distal-less homeobox 2a): (Pharyngula:Prim-15, RNA in situ) PMID:33439865; (Pharyngula:Prim-25, RNA in situ) PMID:31492028; 1 more
- crestin (crestin): (Pharyngula:Prim-5, RNA in situ) PMID:34120256; (Pharyngula:Prim-5, RNA in situ) PMID:26823433
- fosab (Fos proto-oncogene, AP-1 transcription factor subunit b): (Hatching:Long-pec, RNA in situ) PMID:36077499; (Pharyngula:Prim-5, RNA in situ) PMID:36077499
- fosaa (Fos proto-oncogene, AP-1 transcription factor subunit a): (Pharyngula:Prim-5, RNA in situ) PMID:36077499

Further genes annotated to more specific terms (1):
chaf1a

Identifier: ZFA:0007086
Synonyms: migratory neural crest cells
Parent terms: is a anatomical entity; is a motile cell; part of migratory neural crest
Child terms with annotated genes: migratory cranial neural crest cell (3)
